Organism: Homo sapiens
Source: Harmonizome dataset DisGeNET Gene-Disease Associations
Set type: disease
Association: gene-disease associations curated from genetic association studies
Measurement: genetic association by data aggregation from genome-wide association and other genetic association studies

Genes (47):
- KRT20 (keratin 20)
- FBXW7 (F-box and WD repeat domain containing 7)
- FGFR3 (fibroblast growth factor receptor 3)
- CD44 (CD44 molecule (IN blood group))
- CD274 (CD274 molecule)
- MDM2 (MDM2 proto-oncogene)
- MFHAS1 (multifunctional ROCO family signaling regulator 1)
- HLA-G (major histocompatibility complex, class I, G)
- DOCK8 (dedicator of cytokinesis 8)
- MIB1 (MIB E3 ubiquitin protein ligase 1)
- MMP12 (matrix metallopeptidase 12)
- HMGA2 (high mobility group AT-hook 2)
- IL2 (interleukin 2)
- SEC14L2 (SEC14 like lipid binding 2)
- HRAS (HRas proto-oncogene, GTPase)
- PIK3CA (phosphatidylinositol-4,5-bisphosphate 3-kinase catalytic subunit alpha)
- RARB (retinoic acid receptor beta)
- LRIG1 (leucine rich repeats and immunoglobulin like domains 1)
- PDPN (podoplanin)
- GNB3 (G protein subunit beta 3)
- ROCK1 (Rho associated coiled-coil containing protein kinase 1)
- EGFR (epidermal growth factor receptor)
- PLXDC2 (plexin domain containing 2)
- CHEK1 (checkpoint kinase 1)
- IRF6 (interferon regulatory factor 6)
- GSTP1 (glutathione S-transferase pi 1)
- UVRAG (UV radiation resistance associated)
- PTCH1 (patched 1)
- CDKN2A (cyclin dependent kinase inhibitor 2A)
- LMO7 (LIM domain 7)
- SLPI (secretory leukocyte peptidase inhibitor)
- RPE65 (retinoid isomerohydrolase RPE65)
- CADM1 (cell adhesion molecule 1)
- SMAD4 (SMAD family member 4)
- MAPK8IP2 (mitogen-activated protein kinase 8 interacting protein 2)
- TP53 (tumor protein p53)
- STAT1 (signal transducer and activator of transcription 1)
- CKAP4 (cytoskeleton associated protein 4)
- SERPINA1 (serpin family A member 1)
- SH3GL2 (SH3 domain containing GRB2 like 2, endophilin A1)
- HLA-E (major histocompatibility complex, class I, E)
- CCND1 (cyclin D1)
- CCNB1 (cyclin B1)
- PTHLH (parathyroid hormone like hormone)
- TP63 (tumor protein p63)
- CDK1 (cyclin dependent kinase 1)
- AKT1 (AKT serine/threonine kinase 1)

Set: Squamous Cell Carcinoma Of Vulva
Link: https://www.disgenet.org/browser/0/1/0/C0280856
